CTD Gene-Chemical Interactions
Organism: Homo sapiens
Source: Harmonizome
Chemical-gene interactions curated from literature

## ST 679
Genes: MPO

## azaribine
Genes: UMPS

## 4-chlorocatechol
A chlorocatechol that is catechol substituted by a chloro group at position 4. (Chemical Entities of Biological Interest Ontology, CHEBI_27772)
Genes: COMT

## molinate
An azepane that has formula C9H17NOS. (Chemical Entities of Biological Interest Ontology, CHEBI_6964)
Genes: ALDH2, LHB

## 1,1,2-trichloroethane
A member of the class of chloroethanes that is ethane substituted by chloro groups at positions 1, 1 and 2. (Chemical Entities of Biological Interest Ontology, CHEBI_36018)
Genes: GLUD1, GPT, SORD

## FR 167653
Genes: MAPK14, SMAD4, TIMP1

## glabridin
An isoflavonoid that has formula C20H20O4. (Chemical Entities of Biological Interest Ontology, CHEBI_5369)
Genes: CYCS

## drospirenone
Genes: ABCB11, CYP17A1, NR3C2, PGR, SERPINA6, SHBG

## paxilline
An organooxygen compound that has formula C27H33NO4. (Chemical Entities of Biological Interest Ontology, CHEBI_34907)
Genes: AKT1, CREB1, KCNMA1, NR1H3, PTEN

## 9-hydroxymethylanthracene
Genes: ALB

## glycylproline 4-nitroanilide
Genes: DPP4, DPP8, DPP9

## sanglifehrin A
Genes: IL12A, IL12B

## RS 43179
Genes: ALOX5

## SB 239063
Genes: AQP4, CASP3, CXCL8, CYP19A1, EDNRB

## SCH 51866
Genes: PDE7A, PDE7B

## 1,8-diaminonaphthalene
Genes: AHR

## dibutylnitrosamine
Genes: ACHE, CYB5B, CYP1A1, CYP2E1, POR

## cirsiliol
A flavonoid that has formula C17H14O7. (Chemical Entities of Biological Interest Ontology, CHEBI_3719)
Genes: CYP1A1, CYP1B1

## 1,9-dideoxyforskolin
A labdane diterpenoid that is the 1,9-dideoxy derivative of forskolin. (Chemical Entities of Biological Interest Ontology, CHEBI_50295)
Genes: ABCB4

## L 655238
Genes: ALOX5AP

## carvacrol
A phenol that is a natural monoterpene derivative of cymene. An inhibitor of bacterial growth, it is used as a food additive. Potent activator of the human ion channels transient receptor potential V3 (TRPV3) and A1 (TRPA1). (Chemical Entities of Biological Interest Ontology, CHEBI_3440)
Genes: CASP3, TRPA1, TRPV3, UGT2B15

## 6-O-monoacetylmorphine
Genes: CES1, CES2

## raubasine
Genes: CYP2D6

## trimethylarsine
An arsine that is arsane in which each of the hydrogens is substituted by a methyl group. (Chemical Entities of Biological Interest Ontology, CHEBI_27130)
Genes: AS3MT

## Mestranol
Genes: AFP, EGF, ESR1, ESR2, F7

## SR 144190
Genes: NR1I2, TACR2

## Pargyline
Genes: COL6A1, DBH, MAOA, MAOB, PPP1R1B

## phenyltoloxamine
Genes: SLC22A2

## N-(2-hydroxyethyl)retinamide
Genes: ALB

## PKI 166
Genes: ABCC2, CCND1, EGFR, ERBB2, RPS6KB1, SLCO1B1

